GO term: histone H4K20 trimethyltransferase activity
Species: Drosophila melanogaster
Database: Gene Ontology annotations
Description: Catalysis of the reaction: L-lysyl(20)-[histone H4] + 3 S-adenosyl-L-methionine = 3 H+ + N(6),N(6),N(6)-trimethyl-L-lysyl(20)-[histone H4] + 3 S-adenosyl-L-homocysteine. This reaction is the addition of three methyl groups to the lysine residue at position 20 of the histone H4 protein, producing histone H4K20me3.
Identifier: GO:0140943
Synonyms: histone H4K20 trimethylase activity; histone H4K20 trimethylation; histone lysine N-trimethyltransferase activity (H4-K20 specific)
Parent terms: is a histone H4K20 methyltransferase activity
Aspect: molecular function
Evidence codes: IDA direct assay; IEA electronic annotation; IMP mutant phenotype

Genes annotated directly (2):
- Hmt4-20 (Histone methyltransferase 4-20): enables, IDA PMID:15145825; IMP PMID:18296440; IMP PMID:18493056; IMP (part of transposable element silencing by heterochromatin formation) PMID:19412177
- Smyd5 (SET and MYND domain containing, class 5): enables, IEA
